Disease: hereditary coproporphyria
Species: Homo sapiens
Database: Rat Genome Database disease ontology annotations
Description: An autosomal dominant porphyria that is due to a deficiency of COPROPORPHYRINOGEN OXIDASE in the LIVER, the sixth enzyme in the 8-enzyme biosynthetic pathway of HEME. Clinical features include both neurological symptoms and cutaneous lesions. Patients excrete increased levels of porphyrin precursors, 5-AMINOLEVULINATE and COPROPORPHYRINS.
Identifier: DOID:13269
Synonyms: coproporphyria; coproporphyrinogen oxidase deficiency; CPO deficiency; CPOX deficiency; CPOX-related condition; CPOX-related disorders
Parent terms: is a digenic disease; is a acute porphyria; is a Hepatic Porphyrias
Child terms with annotated genes: Harderoporphyria (1)
Evidence codes: EXP inferred from experiment; IAGP association of genotype and phenotype; ISS sequence or structural similarity

Genes annotated directly (3):
- CPOX (coproporphyrinogen oxidase): EXP from CTD PMID:11831056; IAGP from ClinVar; IAGP from OMIM; 9 more
- NDC1 (NDC1 transmembrane nucleoporin): IAGP from ClinVar PMID:25741868
- ABCB6 (ATP binding cassette subfamily B member 6 (LAN blood group)): IAGP from ClinVar PMID:25741868; IAGP from ClinVar PMID:28492532
